Organism: Homo sapiens
Source: miEAA, NPInter mature

microRNAs (7):
- hsa-miR-1271-3p
- hsa-miR-130a-3p
- hsa-miR-182-3p
- hsa-miR-365a-3p
- hsa-miR-365b-3p
- hsa-miR-874-3p
- hsa-miR-96-5p

microRNA set: RP11-15E18.5
